Phenotype: decreased heart rate
Species: Rattus norvegicus
Database: Rat Genome Database, Mammalian Phenotype annotations
Description: fewer than average resting heart beats per minute, usually measured by the number of times the heart ventricles contract per unit of time, usually per minute
Identifier: MP:0005333
Synonyms: bradycardia; bradyrhythmia; reduced heart rate
Parent terms: is a abnormal heart rate

Genes whose perturbation gives this phenotype (5):
- Tph2 (tryptophan hydroxylase 2): PMID:28775068
- Rarres2 (retinoic acid receptor responder 2): PMID:29906243
- Tnf (tumor necrosis factor): PMID:9590569
- Mc4r (melanocortin 4 receptor): PMID:24400148
- Kcnj16 (potassium inwardly-rectifying channel, subfamily J, member 16): PMID:28931751
